# positive regulation of podocyte apoptotic process

Organism: Homo sapiens
Source: Gene Ontology annotations
Aspect: biological process
Evidence codes: IDA direct assay; IMP mutant phenotype

Any process that activates or increases the frequency, rate or extent of glomerular visceral epithelial cell apoptotic process.

Genes annotated directly (2):
- PLA2R1 (phospholipase A2 receptor 1): involved in, IMP PMID:25335547
- PLA2G1B (phospholipase A2 group IB): involved in, IDA PMID:25335547

Identifier: GO:1904635
Synonyms: positive regulation of glomerular podocyte apoptotic process; positive regulation of glomerular visceral epithelial cell apoptotic process; up regulation of glomerular podocyte apoptotic process; up regulation of glomerular visceral epithelial cell apoptotic process; up regulation of podocyte apoptotic process; up-regulation of glomerular podocyte apoptotic process
Parent terms: is a positive regulation of epithelial cell apoptotic process; is a regulation of podocyte apoptotic process
Regulates: positively regulates podocyte apoptotic process
